# Stag2

Organism: Mus musculus
Source: miEAA, TransmiR Transcription factors precursor

microRNAs (364):
mmu-let-7a-2, mmu-let-7i, mmu-mir-100, mmu-mir-101a, mmu-mir-103-1, mmu-mir-107, mmu-mir-1188, mmu-mir-1190, mmu-mir-1191b, mmu-mir-12178, mmu-mir-12180, mmu-mir-12181, mmu-mir-12184, mmu-mir-12192, mmu-mir-12193, mmu-mir-12197, mmu-mir-12199, mmu-mir-12200, mmu-mir-12201, mmu-mir-12202, mmu-mir-1247, mmu-mir-124b, mmu-mir-125b-1, mmu-mir-126b, mmu-mir-1271,
mmu-mir-128-1, mmu-mir-129-1, mmu-mir-129-2, mmu-mir-130b, mmu-mir-132, mmu-mir-139, mmu-mir-143, mmu-mir-145a, mmu-mir-147, mmu-mir-148b, mmu-mir-1668, mmu-mir-1843a, mmu-mir-185, mmu-mir-187, mmu-mir-1893, mmu-mir-1896, mmu-mir-1897, mmu-mir-1903, mmu-mir-1906-1, mmu-mir-190a, mmu-mir-192, mmu-mir-1928, mmu-mir-1931, mmu-mir-1933, mmu-mir-1934,
mmu-mir-1936, mmu-mir-193a, mmu-mir-193b, mmu-mir-194-2, mmu-mir-1942, mmu-mir-1943, mmu-mir-195a, mmu-mir-1962, mmu-mir-1963, mmu-mir-196a-1, mmu-mir-1970c, mmu-mir-1981, mmu-mir-1982, mmu-mir-204, mmu-mir-212, mmu-mir-2139, mmu-mir-218-1, mmu-mir-218-2, mmu-mir-22, mmu-mir-26a-1, mmu-mir-26b, mmu-mir-2861, mmu-mir-290b, mmu-mir-292b, mmu-mir-297a-2,
mmu-mir-297a-3, mmu-mir-297a-4, mmu-mir-297b, mmu-mir-297c, mmu-mir-301b, mmu-mir-3060, mmu-mir-3064, mmu-mir-3065, mmu-mir-3073b, mmu-mir-3074-2, mmu-mir-3075, mmu-mir-3083b, mmu-mir-3084-1, mmu-mir-3086, mmu-mir-3087, mmu-mir-3089, mmu-mir-3095, mmu-mir-30c-2, mmu-mir-3102, mmu-mir-3105, mmu-mir-3106, mmu-mir-3108, mmu-mir-330, mmu-mir-331, mmu-mir-335,
mmu-mir-339, mmu-mir-341, mmu-mir-344i, mmu-mir-3473c, mmu-mir-3473e, mmu-mir-3473f, mmu-mir-3473g, mmu-mir-3569, mmu-mir-378a, mmu-mir-3960, mmu-mir-3971, mmu-mir-449a, mmu-mir-449b, mmu-mir-449c, mmu-mir-455, mmu-mir-466a, mmu-mir-466b-1, mmu-mir-466b-2, mmu-mir-466b-3, mmu-mir-466b-4, mmu-mir-466b-5, mmu-mir-466b-6, mmu-mir-466b-7, mmu-mir-466b-8, mmu-mir-466c-1,
mmu-mir-466c-2, mmu-mir-466c-3, mmu-mir-466d, mmu-mir-466e, mmu-mir-466f-1, mmu-mir-466f-2, mmu-mir-466f-3, mmu-mir-466f-4, mmu-mir-466g, mmu-mir-466h, mmu-mir-466i, mmu-mir-466l, mmu-mir-466m, mmu-mir-466n, mmu-mir-466o, mmu-mir-466p, mmu-mir-467a-1, mmu-mir-467a-10, mmu-mir-467a-2, mmu-mir-467a-3, mmu-mir-467a-4, mmu-mir-467a-5, mmu-mir-467a-6, mmu-mir-467a-7, mmu-mir-467a-8,
mmu-mir-467a-9, mmu-mir-467b, mmu-mir-467c, mmu-mir-467d, mmu-mir-467e, mmu-mir-484, mmu-mir-486b, mmu-mir-497a, mmu-mir-499, mmu-mir-505, mmu-mir-5104, mmu-mir-5112, mmu-mir-5116, mmu-mir-5121, mmu-mir-5122, mmu-mir-5124a, mmu-mir-5126, mmu-mir-5128, mmu-mir-5132, mmu-mir-5620, mmu-mir-5623, mmu-mir-5624, mmu-mir-5627, mmu-mir-5709, mmu-mir-592,
mmu-mir-615, mmu-mir-6236, mmu-mir-6352, mmu-mir-6353, mmu-mir-6369, mmu-mir-6372, mmu-mir-6374, mmu-mir-6376, mmu-mir-6385, mmu-mir-6391, mmu-mir-6392, mmu-mir-6399, mmu-mir-6400, mmu-mir-6403, mmu-mir-6405, mmu-mir-6409, mmu-mir-6414, mmu-mir-6516, mmu-mir-6537, mmu-mir-6538, mmu-mir-6539, mmu-mir-6541, mmu-mir-669a-1, mmu-mir-669a-10, mmu-mir-669a-11,
mmu-mir-669a-12, mmu-mir-669a-2, mmu-mir-669a-3, mmu-mir-669a-4, mmu-mir-669a-5, mmu-mir-669a-6, mmu-mir-669a-7, mmu-mir-669a-8, mmu-mir-669a-9, mmu-mir-669b, mmu-mir-669c, mmu-mir-669d, mmu-mir-669d-2, mmu-mir-669e, mmu-mir-669f, mmu-mir-669g, mmu-mir-669h, mmu-mir-669i, mmu-mir-669j, mmu-mir-669k, mmu-mir-669l, mmu-mir-669m-1, mmu-mir-669m-2, mmu-mir-669o, mmu-mir-669p-1,
mmu-mir-669p-2, mmu-mir-674, mmu-mir-675, mmu-mir-6769b, mmu-mir-677, mmu-mir-681, mmu-mir-688, mmu-mir-6896, mmu-mir-6901, mmu-mir-6905, mmu-mir-6906, mmu-mir-6907, mmu-mir-6909, mmu-mir-691, mmu-mir-6914, mmu-mir-6915, mmu-mir-6918, mmu-mir-6919, mmu-mir-692-2, mmu-mir-6921, mmu-mir-6924, mmu-mir-6926, mmu-mir-6930, mmu-mir-6936, mmu-mir-6939,
mmu-mir-694, mmu-mir-6944, mmu-mir-6945, mmu-mir-6946, mmu-mir-6950, mmu-mir-6951, mmu-mir-6956, mmu-mir-6958, mmu-mir-6959, mmu-mir-6963, mmu-mir-6964, mmu-mir-6965, mmu-mir-6966, mmu-mir-6967-1, mmu-mir-6967-2, mmu-mir-6968, mmu-mir-697, mmu-mir-6970, mmu-mir-6971, mmu-mir-6973a, mmu-mir-6977, mmu-mir-6978, mmu-mir-6979, mmu-mir-698, mmu-mir-6986,
mmu-mir-6990, mmu-mir-6991, mmu-mir-6993, mmu-mir-6995, mmu-mir-6998, mmu-mir-6999, mmu-mir-7001, mmu-mir-7002, mmu-mir-7004, mmu-mir-7006, mmu-mir-7009, mmu-mir-701, mmu-mir-7012, mmu-mir-7016, mmu-mir-7019, mmu-mir-7020, mmu-mir-7022, mmu-mir-7023, mmu-mir-7025, mmu-mir-7026, mmu-mir-7028, mmu-mir-7029, mmu-mir-7032, mmu-mir-7035, mmu-mir-7037,
mmu-mir-7041, mmu-mir-7042, mmu-mir-7044, mmu-mir-7046, mmu-mir-7049, mmu-mir-705, mmu-mir-7053, mmu-mir-7055, mmu-mir-7057, mmu-mir-7059, mmu-mir-706, mmu-mir-7062, mmu-mir-7063, mmu-mir-7064, mmu-mir-7065, mmu-mir-7066, mmu-mir-7067, mmu-mir-7081, mmu-mir-7084, mmu-mir-709, mmu-mir-7115, mmu-mir-7117, mmu-mir-7119, mmu-mir-718, mmu-mir-721,
mmu-mir-7212, mmu-mir-7215, mmu-mir-7220, mmu-mir-7223, mmu-mir-7226, mmu-mir-7235, mmu-mir-7237, mmu-mir-7243, mmu-mir-744, mmu-mir-759, mmu-mir-760, mmu-mir-762, mmu-mir-7652, mmu-mir-7653, mmu-mir-7660, mmu-mir-7661, mmu-mir-7665, mmu-mir-7671, mmu-mir-7676-2, mmu-mir-7687, mmu-mir-770, mmu-mir-8093, mmu-mir-8097, mmu-mir-8098, mmu-mir-8099-1,
mmu-mir-8100, mmu-mir-8104, mmu-mir-8105, mmu-mir-8107, mmu-mir-8109, mmu-mir-8112, mmu-mir-8114, mmu-mir-8115, mmu-mir-8116, mmu-mir-8119, mmu-mir-873a, mmu-mir-876, mmu-mir-9-3, mmu-mir-92b
